HSPB1 (Homo sapiens): relations recorded in curated interaction databases (part 2 of 2)

HSPB1 interacts with MAPKAPK5 (IntAct/BioGRID/HPRD) [PMID 9628874, 10978313, 19166925, 21575178]; MAPT (IntAct/BioGRID) [PMID 30385828, 35063084]; MATR3 (BioGRID) [PMID 29884807]; MAX (IntAct) [PMID 32814053]; MCCC1 (BioGRID) [PMID 30669930]; MCCC2 (BioGRID) [PMID 30669930]; MCM2 (BioGRID) [PMID 25963833]; MCM6 (IntAct/BioGRID) [PMID 25277244]; MCM7 (BioGRID) [PMID 30669930]; MDH2 (BioGRID) [PMID 28130664]; MECOM (IntAct/BioGRID) [PMID 30462309, 32814053]; MECP2 (IntAct) [PMID 32814053]; MED31 (IntAct/BioGRID/HPRD) [PMID 16169070]; METTL27 (IntAct) [PMID 32814053]; MFAP1 (IntAct/BioGRID) [PMID 22365833]; MLC1 (IntAct) [PMID 32814053]; MLF2 (BioGRID) [PMID 30669930]; MLST8 (IntAct) [PMID 32814053]; MME (IntAct/BioGRID) [PMID 17342744]; MOB3B (BioGRID) [PMID 37536630]; MPHOSPH6 (IntAct/BioGRID) [PMID 25277244]; MPND (IntAct) [PMID 32814053]; MPO (BioGRID) [PMID 31536960]; MRGBP (IntAct/BioGRID) [PMID 25277244]; MRPL28 (IntAct/BioGRID) [PMID 25277244].
HSPB1 interacts with MRPL40 (IntAct/BioGRID) [PMID 25277244]; MRPS23 (IntAct/BioGRID) [PMID 25277244]; MSH2 (BioGRID) [PMID 25155585]; MSH6 (BioGRID) [PMID 30669930]; MSL1 (IntAct/BioGRID) [PMID 25277244]; MSN (BioGRID) [PMID 26344197]; MTCH2 (BioGRID) [PMID 27684187, 30669930]; MTIF2 (IntAct/BioGRID) [PMID 25277244]; MYC (IntAct/BioGRID) [PMID 17314511, 21150319, 29467282, 35013218, 36424410]; MYCN (BioGRID) [PMID 35013218]; MYG1 (IntAct/BioGRID) [PMID 25277244]; MYL12A (IntAct/BioGRID) [PMID 25277244]; MYL12B (IntAct/BioGRID) [PMID 25277244]; MYL9 (IntAct/BioGRID) [PMID 25277244]; MYLK (IntAct/BioGRID) [PMID 25277244]; MYLK2 (IntAct/BioGRID) [PMID 31980649]; NAMPT (BioGRID) [PMID 26344197]; NAP1L1 (IntAct/BioGRID) [PMID 25277244]; NAPA (IntAct/BioGRID) [PMID 25277244]; NBAS (IntAct/BioGRID) [PMID 25277244]; NBEAL2 (IntAct) [PMID 29187380]; NCAPD3 (IntAct) [PMID 29028794]; NCBP2 (IntAct) [PMID 32960270]; NCKIPSD (IntAct/BioGRID) [PMID 25277244]; NDN (IntAct) [PMID 32814053].
HSPB1 interacts with NEK10 (IntAct/BioGRID) [PMID 25277244]; NEK8 (IntAct/BioGRID) [PMID 32707033]; NEXN (IntAct/BioGRID) [PMID 25277244]; NFKBIA (BioGRID/HPRD) [PMID 12897149, 32912968]; NFU1 (IntAct/BioGRID) [PMID 25277244]; NGB (BioGRID) [PMID 31405213]; NGEF (IntAct) [PMID 32814053]; NHLRC2 (IntAct) [PMID 32814053]; NME1 (IntAct/BioGRID) [PMID 31980649]; NNT (BioGRID) [PMID 30669930]; NOS2 (BioGRID) [PMID 23438482]; NPAS1 (BioGRID) [PMID 33961781]; NPM1 (BioGRID) [PMID 23402259, 30532072]; NR1D2 (IntAct) [PMID 32814053]; NR2C2 (BioGRID) [PMID 30463901]; NRDC (BioGRID) [PMID 22939629]; NSMCE4A (IntAct/BioGRID) [PMID 25277244]; NTRK1 (BioGRID) [PMID 25921289]; NUDT1 (IntAct) [PMID 32814053]; NUDT4 (IntAct) [PMID 32814053]; NUP93 (BioGRID) [PMID 30669930]; NVL (IntAct/BioGRID) [PMID 25277244, 32814053]; OBSL1 (IntAct/BioGRID) [PMID 25277244]; ODF2 (IntAct) [PMID 32814053]; OLA1 (BioGRID) [PMID 26344197].
HSPB1 interacts with OPTN (IntAct/BioGRID) [PMID 25277244]; OSBPL9 (IntAct/BioGRID) [PMID 25277244]; OTUB1 (IntAct) [PMID 32814053]; OTUD7B (IntAct) [PMID 32814053]; OXCT1 (BioGRID) [PMID 26344197]; PABPC1 (BioGRID) [PMID 35831314]; PABPC4 (BioGRID) [PMID 35831314]; PAF1 (IntAct/BioGRID) [PMID 25277244]; PAICS (BioGRID) [PMID 26344197]; PAK1 (IntAct/BioGRID) [PMID 31980649]; PALLD (BioGRID) [PMID 22939629]; PALM3 (IntAct/BioGRID) [PMID 25277244]; PANK4 (BioGRID) [PMID 30669930]; PASK (IntAct) [PMID 21418524]; PC (BioGRID) [PMID 30669930]; PCGF5 (IntAct/BioGRID) [PMID 27705803]; PCSK9 (BioGRID) [PMID 23085658]; PDE3A (BioGRID) [PMID 30669930]; PDHA1 (IntAct/BioGRID) [PMID 29128334]; PDIA3 (BioGRID) [PMID 35831314]; PDIK1L (IntAct/BioGRID) [PMID 32707033]; PDLIM1 (BioGRID) [PMID 26344197]; PDLIM5 (BioGRID) [PMID 35831314]; PEBP1 (IntAct/BioGRID) [PMID 31980649]; PELO (IntAct/BioGRID) [PMID 25277244, 32814053].
HSPB1 interacts with PER1 (IntAct) [PMID 32814053]; PERP (IntAct) [PMID 32814053]; PEX19 (BioGRID) [PMID 22939629]; PFDN2 (BioGRID) [PMID 26344197]; PGLYRP3 (IntAct) [PMID 32814053]; PGM2 (IntAct/BioGRID) [PMID 25277244]; PHB1 (BioGRID) [PMID 30669930]; PHB2 (BioGRID) [PMID 30669930]; PHF12 (BioGRID) [PMID 26841866]; PHLDA1 (BioGRID) [PMID 17024176]; PHYHIPL (IntAct/BioGRID) [PMID 25277244]; PIAS1 (IntAct) [PMID 32814053]; PIH1D1 (BioGRID) [PMID 28515276]; PIM3 (IntAct/BioGRID) [PMID 32707033]; PITPNA (BioGRID) [PMID 26344197]; PITPNB (BioGRID) [PMID 26344197]; PKM (BioGRID) [PMID 26344197]; PKN2 (IntAct/BioGRID) [PMID 32707033]; PLA2G15 (BioGRID) [PMID 25277244]; PLEKHA4 (BioGRID) [PMID 31091453]; PLEKHB1 (IntAct) [PMID 32814053]; PLEKHG4 (IntAct) [PMID 32814053]; PLEKHG7 (IntAct) [PMID 32814053]; PLG (BioGRID) [PMID 17206383]; PML (BioGRID) [PMID 30532072, 34795231].
HSPB1 interacts with PNISR (IntAct/BioGRID) [PMID 25277244]; PNPT1 (IntAct/BioGRID) [PMID 22939629, 25277244]; POC5 (IntAct) [PMID 32814053]; POLD1 (BioGRID) [PMID 27684187]; POLR3F (IntAct) [PMID 32814053]; POP7 (BIND/HPRD) [PMID 11158571]; PPA1 (IntAct/BioGRID/HPRD) [PMID 16169070]; PPM1A (IntAct/BioGRID) [PMID 21988832, 25277244]; PPP2R3C (IntAct/BioGRID) [PMID 25277244]; PPT1 (BioGRID) [PMID 26217791]; PRC1 (BioGRID) [PMID 31586073]; PRDX6 (BioGRID) [PMID 26344197]; PRKAB2 (IntAct) [PMID 32814053]; PRKAR1A (IntAct/BioGRID) [PMID 31980649]; PRKCA (IntAct/BioGRID) [PMID 31980649]; PRKCB (IntAct/BioGRID) [PMID 31980649]; PRKCD (BioGRID) [PMID 15731106, 35831314]; PRKCE (IntAct/BioGRID) [PMID 31980649]; PRKCG (IntAct/BioGRID) [PMID 31980649]; PRKCI (IntAct/BioGRID) [PMID 31980649]; PRKCZ (IntAct/BioGRID) [PMID 29491746, 31980649]; PRKD1 (IntAct/BioGRID) [PMID 15728188, 31980649]; PRKDC (BioGRID) [PMID 30669930]; PRKG1 (IntAct/BioGRID) [PMID 32707033]; PRKN (BioGRID) [PMID 35256949, 35987950].
HSPB1 interacts with PRNP (BioGRID) [PMID 36543142]; PRPF19 (IntAct/BioGRID) [PMID 22365833]; PRPF40A (IntAct/BioGRID) [PMID 25277244]; PRPF8 (BioGRID) [PMID 28515276]; PRPS2 (IntAct) [PMID 32814053]; PRRC2C (BioGRID) [PMID 35831314]; PRUNE2 (IntAct) [PMID 32814053]; PSAT1 (BioGRID) [PMID 26344197]; PSEN1 (IntAct/BioGRID) [PMID 25959826]; PSMA3 (IntAct/BioGRID) [PMID 25277244]; PSMA6 (IntAct/BioGRID) [PMID 25277244]; PSMB2 (IntAct/BioGRID) [PMID 25277244]; PSMB8 (IntAct) [PMID 32814053]; PSMC1 (IntAct/BioGRID) [PMID 25277244]; PSMC6 (IntAct) [PMID 32814053]; PSMD1 (IntAct/BioGRID) [PMID 25277244]; PSMD14 (BioGRID) [PMID 35530310]; PSMD6 (IntAct) [PMID 17353931]; PTBP1 (BioGRID) [PMID 26344197]; PTBP3 (IntAct) [PMID 22575643]; PTGES3 (IntAct/BioGRID) [PMID 25277244]; PTGES3L-AARSD1 (IntAct/BioGRID) [PMID 25036637]; PTK6 (IntAct/BioGRID) [PMID 31980649]; PTPN1 (BioGRID) [PMID 30669930]; PTPN12 (IntAct/BioGRID) [PMID 31980649].
HSPB1 interacts with PTPN22 (BioGRID) [PMID 27432908]; PTPN3 (IntAct/BioGRID) [PMID 25277244]; PTPRA (IntAct/BioGRID) [PMID 25277244]; PUM1 (BioGRID) [PMID 22939629]; PXN (IntAct/BioGRID) [PMID 31980649]; QARS1 (IntAct) [PMID 32814053]; RAB41 (BioGRID) [PMID 25277244]; RAB43 (IntAct) [PMID 25277244]; RAB5A (IntAct/BioGRID) [PMID 31980649]; RAC1 (IntAct/BioGRID) [PMID 31980649]; RAD23A (IntAct/BioGRID) [PMID 25277244]; RAF1 (IntAct/BioGRID) [PMID 31980649, 36244648]; RAI2 (IntAct) [PMID 32814053]; RALA (IntAct/BioGRID) [PMID 25277244]; RARA (BioGRID) [PMID 23402259, 30532072]; RARS1 (BioGRID) [PMID 35831314]; RASA1 (IntAct/BioGRID) [PMID 31980649]; RASSF9 (IntAct/BioGRID) [PMID 25277244]; RBM25 (IntAct/BioGRID) [PMID 25277244]; RBM39 (IntAct/BioGRID) [PMID 25277244, 28302793]; RBM48 (IntAct/BioGRID/HPRD) [PMID 16169070]; RBPJ (IntAct/BioGRID) [PMID 25277244]; RBX1 (IntAct/BioGRID) [PMID 25277244, 30349055, 35831314]; RC3H1 (BioGRID) [PMID 30209976]; RC3H2 (BioGRID) [PMID 30209976].
HSPB1 interacts with RCN2 (BioGRID) [PMID 30669930]; RCOR1 (BioGRID) [PMID 34709266]; RHBDD2 (IntAct) [PMID 32814053]; RHOA (IntAct/BioGRID) [PMID 31980649]; RIF1 (IntAct) [PMID 16169070]; RIPK1 (IntAct/BioGRID) [PMID 31980649]; RIPK4 (BioGRID) [PMID 26972000]; RNASEH2C (IntAct) [PMID 32814053]; RNF10 (IntAct) [PMID 32814053]; RNF113A (BioGRID) [PMID 35819319]; RNF114 (BioGRID) [PMID 22939629]; RNF183 (IntAct) [PMID 32814053]; RNF4 (BioGRID) [PMID 29180619]; RNF8 (BioGRID) [PMID 35831895]; RNLS (IntAct) [PMID 30456273]; RPA1 (BioGRID) [PMID 24332808]; RPA2 (BioGRID) [PMID 24332808]; RPA3 (BioGRID) [PMID 24332808]; RPAP3 (IntAct/BioGRID) [PMID 25277244]; RPS15A (IntAct) [PMID 32814053]; RPS27A (IntAct) [PMID 32814053]; RPS6KA3 (IntAct/BioGRID) [PMID 31980649]; RPSA (IntAct/BioGRID) [PMID 25277244, 32814053]; RRP1B (IntAct) [PMID 20926688]; RSPH3 (IntAct/BioGRID) [PMID 25277244].
HSPB1 interacts with RUFY1 (BioGRID) [PMID 36282215]; RUSC1-AS1 (IntAct) [PMID 32814053]; RUVBL1 (BioGRID) [PMID 30669930]; RUVBL2 (BioGRID) [PMID 30669930]; RYBP (IntAct/BioGRID) [PMID 25277244]; S100A4 (IntAct/BioGRID) [PMID 25277244]; SAFB (BioGRID) [PMID 35831314]; SAMD3 (IntAct) [PMID 32814053]; SAP18 (IntAct) [PMID 17353931]; SARS1 (BioGRID) [PMID 26344197]; SAT1 (IntAct/BioGRID) [PMID 25277244]; SBF1 (IntAct/BioGRID) [PMID 25277244]; SCARB2 (IntAct/BioGRID) [PMID 30833792]; SDHA (BioGRID) [PMID 26344197]; SEC13 (IntAct/BioGRID) [PMID 25277244]; SEC16A (BioGRID) [PMID 30669930]; SEMA4G (IntAct) [PMID 32814053]; SEPHS1 (BioGRID) [PMID 26344197]; SERPINA5 (IntAct) [PMID 24388360]; SERTAD1 (IntAct/BioGRID) [PMID 21988832]; SF3A3 (IntAct/BioGRID) [PMID 25277244]; SF3B3 (IntAct/BioGRID) [PMID 22365833]; SFXN3 (BioGRID) [PMID 30669930]; SH2D3C (IntAct/BioGRID) [PMID 31980649]; SH3BGRL (IntAct/BioGRID) [PMID 31980649].
HSPB1 interacts with SH3GL3 (IntAct/BioGRID) [PMID 31980649]; SH3KBP1 (IntAct/BioGRID) [PMID 31980649]; SHC1 (IntAct/BioGRID) [PMID 31980649]; SHFL (IntAct) [PMID 32814053]; SHLD1 (IntAct) [PMID 32814053]; SHOC2 (IntAct/BioGRID) [PMID 31980649]; SIK2 (IntAct/BioGRID) [PMID 25852190]; SIM2 (IntAct) [PMID 25036637]; SLC15A4 (IntAct) [PMID 32433612]; SLC25A1 (BioGRID) [PMID 30669930]; SLC25A12 (BioGRID) [PMID 30669930, 32877691]; SLC25A13 (BioGRID) [PMID 30669930]; SLC25A3 (BioGRID) [PMID 30669930]; SLC25A5 (BioGRID) [PMID 30669930]; SLC25A6 (BioGRID) [PMID 30669930]; SLC26A4-AS1 (BioGRID) [PMID 32939012]; SLC3A2 (IntAct) [PMID 32814053]; SLC6A13 (IntAct) [PMID 32814053]; SLC7A9 (IntAct/BioGRID) [PMID 25277244]; SLCO2B1 (HPRD) [PMID 16169070]; SLX4 (IntAct) [PMID 19596235]; SMARCA2 (IntAct/BioGRID) [PMID 25277244]; SMARCA4 (IntAct/BioGRID) [PMID 25277244]; SMARCD1 (BioGRID) [PMID 21988832]; SMN1 (BioGRID) [PMID 17916631].
HSPB1 interacts with SMN2 (BioGRID) [PMID 17916631]; SMURF2 (BioGRID) [PMID 21967197]; SNAPC3 (IntAct) [PMID 32814053]; SNCA (IntAct/BioGRID) [PMID 19651786, 21905118, 31980649]; SNRNP200 (IntAct/BioGRID) [PMID 25277244]; SNRPF (IntAct/BioGRID) [PMID 25277244]; SNW1 (IntAct/BioGRID) [PMID 20467437, 25277244]; SOCS1 (IntAct/BioGRID) [PMID 31980649]; SOX2 (IntAct/BioGRID) [PMID 23667531]; SP1 (BioGRID) [PMID 31615977]; SPACA7 (IntAct/BioGRID) [PMID 25277244]; SPAG8 (IntAct) [PMID 32814053]; SPATA7 (IntAct/BioGRID) [PMID 25277244]; SPATA8 (IntAct) [PMID 32814053]; SPIN1 (IntAct/BioGRID) [PMID 25277244]; SPPL2B (IntAct) [PMID 32814053]; SPRTN (BioGRID) [PMID 33567341]; SPRY4 (IntAct) [PMID 32814053]; SPTBN1 (IntAct/BioGRID) [PMID 25277244]; SQSTM1 (IntAct/BioGRID) [PMID 25277244, 30669930]; SRMS (IntAct/BioGRID) [PMID 25852190]; SRP72 (IntAct/BioGRID) [PMID 25277244]; SRPK1 (IntAct/BioGRID) [PMID 32707033]; SRRM2 (BioGRID) [PMID 16159877]; SRSF10 (BioGRID) [PMID 34316707].
HSPB1 interacts with SRSF3 (BioGRID) [PMID 35831314]; STAT2 (BioGRID) [PMID 22238643]; STAT3 (BioGRID) [PMID 31615977]; STIP1 (BioGRID) [PMID 26344197, 33239621]; STK32B (IntAct/BioGRID) [PMID 32707033]; STK4 (IntAct) [PMID 23386615]; STMN1 (BioGRID) [PMID 26344197]; STRN (IntAct/BioGRID) [PMID 26496610]; STT3A (BioGRID) [PMID 30669930]; STUB1 (IntAct/BioGRID) [PMID 25277244, 32814053]; SUCLG2 (BioGRID) [PMID 30669930]; SUMF2 (IntAct) [PMID 32814053]; SUMO2 (BioGRID) [PMID 32786267]; SUPT5H (IntAct/BioGRID) [PMID 25277244]; SYCE1 (IntAct/BioGRID) [PMID 25277244]; SYT16 (IntAct) [PMID 32814053]; TAF15 (BioGRID) [PMID 29884807]; TAF6 (BioGRID) [PMID 35831314]; TARBP2 (IntAct/BioGRID) [PMID 25277244]; TARDBP (BioGRID) [PMID 26344197]; TARS1 (IntAct/BioGRID) [PMID 25277244]; TASOR2 (IntAct) [PMID 32814053]; TBC1D1 (IntAct/BioGRID) [PMID 25277244]; TBC1D3B (IntAct/BioGRID) [PMID 25277244]; TCEAL4 (BioGRID) [PMID 35831314].
HSPB1 interacts with TCEAL8 (IntAct) [PMID 32814053]; TDG (IntAct) [PMID 32814053]; TEN1 (IntAct) [PMID 32814053]; TENT5B (IntAct) [PMID 32814053]; TES (BioGRID) [PMID 26344197, 28378594]; TEX14 (IntAct/BioGRID) [PMID 32707033]; TFRC (BioGRID) [PMID 30669930]; TGFB1 (BioGRID) [PMID 27684187]; TGFB1I1 (BioGRID/HPRD) [PMID 11546764, 24831009, 25814672]; TGM1 (HPRD) [PMID 12100179]; TGM2 (IntAct) [PMID 32814053]; THOC5 (IntAct/BioGRID) [PMID 25277244]; TIFAB (IntAct) [PMID 32101751]; TIMM17B (IntAct) [PMID 32814053]; TIMM21 (BioGRID) [PMID 30669930]; TJP2 (IntAct/BioGRID) [PMID 25277244]; TKT (BioGRID) [PMID 26344197]; TMCO3 (IntAct/BioGRID) [PMID 25277244]; TMEM129 (IntAct) [PMID 32814053]; TMTC1 (IntAct) [PMID 32814053]; TMUB2 (IntAct) [PMID 32814053]; TNF (BioGRID) [PMID 21245386]; TOMM40 (BioGRID) [PMID 30669930]; TOMM70 (IntAct/BioGRID) [PMID 25277244]; TOX4 (IntAct/BioGRID) [PMID 25277244].
HSPB1 interacts with TP53 (IntAct/BioGRID/HPRD) [PMID 16169070, 17184779, 25241761, 31615977]; TPM3 (BioGRID) [PMID 22939629]; TPT1 (IntAct/BioGRID) [PMID 25277244]; TRIM14 (BioGRID) [PMID 29053956]; TRIM23 (IntAct/BioGRID) [PMID 32814053, 35844135]; TRIM24 (IntAct/BioGRID) [PMID 25277244]; TRIM25 (BioGRID) [PMID 29117863]; TRIM37 (BioGRID) [PMID 33194618]; TRIM54 (IntAct/BioGRID) [PMID 25277244]; TRIM55 (BioGRID) [PMID 31391242]; TRIM63 (BioGRID) [PMID 31391242]; TRIM67 (BioGRID) [PMID 36215168]; TSC1 (IntAct) [PMID 32814053]; TSC22D1 (IntAct) [PMID 17353931]; TSC22D4 (IntAct) [PMID 32814053]; TSNAXIP1 (IntAct/BioGRID) [PMID 25277244]; TTC1 (IntAct) [PMID 32814053]; TTC3 (IntAct/BioGRID) [PMID 25277244]; TTC39C (IntAct/BioGRID) [PMID 25277244]; TUBA1A (IntAct) [PMID 27291054]; TUBA1B (BioGRID) [PMID 30669930]; TUBA1C (IntAct/BioGRID) [PMID 26496610]; TUBA4A (BioGRID) [PMID 26344197, 30669930]; TUBB3 (IntAct) [PMID 27291054]; TUBB6 (IntAct) [PMID 32814053].
HSPB1 interacts with TUT7 (IntAct) [PMID 32814053]; TXNL1 (IntAct/BioGRID) [PMID 25277244]; TYK2 (IntAct/BioGRID) [PMID 25852190]; UAP1 (BioGRID) [PMID 26344197]; UBA2 (BioGRID) [PMID 26344197]; UBAC2 (IntAct) [PMID 32814053]; UBC (BioGRID) [PMID 16196087]; UBE2E3 (IntAct) [PMID 32814053]; UBE2I (BioGRID) [PMID 19597476, 23155000]; UBE2N (BioGRID) [PMID 26344197]; UBE2Q2 (IntAct) [PMID 32814053]; UBL4A (BioGRID) [PMID 23246001]; UBXN1 (IntAct) [PMID 32814053]; UCHL5 (BioGRID) [PMID 21800051]; UFD1 (IntAct/BioGRID) [PMID 25277244]; UGDH (BioGRID) [PMID 26344197]; UNG (BioGRID) [PMID 10629618]; UQCC2 (IntAct/BioGRID) [PMID 25277244]; UQCRB (IntAct/BioGRID) [PMID 25277244]; UQCRC2 (BioGRID) [PMID 30669930]; USP1 (IntAct/BioGRID) [PMID 19615732]; USP14 (BioGRID) [PMID 26344197]; USP2 (IntAct) [PMID 32814053]; USP38 (IntAct/BioGRID) [PMID 19615732]; VAV1 (IntAct/BioGRID) [PMID 31980649].
HSPB1 interacts with VCAM1 (IntAct/BioGRID) [PMID 19738201, 22623428]; VCP (BioGRID) [PMID 23383273, 35562734]; VDAC2 (IntAct) [PMID 32814053]; VIM (IntAct/BioGRID) [PMID 25277244]; VIRMA (BioGRID) [PMID 29507755]; VSX2 (IntAct) [PMID 32814053]; WASHC3 (IntAct/BioGRID) [PMID 25277244]; WDR77 (IntAct) [PMID 32814053]; WDR83 (IntAct/BioGRID) [PMID 22365833, 32814053]; WEE2-AS1 (BioGRID) [PMID 36123327]; WWOX (IntAct/BioGRID) [PMID 24550385, 32814053]; WWP1 (IntAct/BioGRID) [PMID 25277244]; WWP2 (BioGRID) [PMID 31048545]; XPO1 (IntAct/BioGRID) [PMID 25277244]; XPOT (BioGRID) [PMID 30669930]; XRCC5 (IntAct/BioGRID) [PMID 25277244]; YAP1 (BioGRID) [PMID 25796446, 27684187]; YES1 (IntAct/BioGRID) [PMID 32707033]; YME1L1 (BioGRID) [PMID 30669930]; YWHAB (IntAct/BioGRID) [PMID 25277244]; YWHAE (IntAct/BioGRID) [PMID 25277244]; YWHAH (IntAct/BioGRID) [PMID 25277244]; YWHAQ (IntAct/BioGRID) [PMID 20618440, 25277244]; YWHAZ (IntAct/BioGRID) [PMID 15161933, 20618440, 25277244]; ZBTB1 (BioGRID) [PMID 24657165].
HSPB1 interacts with ZBTB17 (IntAct/BioGRID) [PMID 25277244]; ZBTB18 (IntAct) [PMID 35800763]; ZBTB37 (IntAct/BioGRID) [PMID 25277244]; ZC3H18 (BioGRID) [PMID 29298432]; ZCRB1 (IntAct) [PMID 32814053]; ZFAT (IntAct/BioGRID) [PMID 25277244]; ZFYVE19 (IntAct) [PMID 32814053]; ZNF131 (IntAct/BioGRID) [PMID 25277244]; ZNF197 (IntAct/BioGRID) [PMID 25277244]; ZNF488 (IntAct) [PMID 32814053]; ZNF641 (IntAct) [PMID 32814053]; ZNF670 (IntAct) [PMID 32814053]; ZNRF3 (IntAct/BioGRID) [PMID 25277244]; ZRANB1 (BioGRID) [PMID 35944360]; ZSCAN26 (IntAct) [PMID 32814053]; ZXDC (IntAct) [PMID 32814053]; ZYX (BioGRID) [PMID 26344197].